GO term: COPII vesicle coat
Species: Danio rerio
Database: Gene Ontology annotations
Description: One of two multimeric complexes that forms a membrane vesicle coat. COPII is best characterized in S. cerevisiae, where the subunits are called Sar1p, Sec13p, Sec31p, Sec23p, and Sec24p. Vesicles with COPII coats are found associated with endoplasmic reticulum (ER) membranes at steady state.
Identifier: GO:0030127
Parent terms: is a vesicle coat; part of ER to Golgi transport vesicle membrane
Aspect: cellular component
Evidence codes: IBA biological aspect of ancestor; IEA electronic annotation; ISS sequence or structural similarity

Genes annotated directly (6):
- sec24c (SEC24 homolog C, COPII coat complex component): part of, IEA
- klhl12 (kelch like family member 12): part of, ISS
- sec31a (SEC31 homolog A, COPII coat complex component): part of, ISS; IBA
- sec24b (SEC24 homolog B, COPII coat complex component): part of, IEA
- pef1 (penta-EF-hand domain containing 1): part of, ISS
- sec23a (Sec23 homolog A, coat complex II component): part of, IEA; ISS; IBA

Genes annotated directly: part of, IEA; IBA (4):
sec24a, si:dkey-9k7.3, sec24d, sec23b
